# Snx16

Organism: Mus musculus
Source: miEAA, miRTarBase mature

microRNAs (3):
- mmu-miR-335-3p
- mmu-miR-34b-5p
- mmu-miR-380-3p
